hyperforin
Homo sapiens, DSigDB

Evidence: text mining of abstracts

Genes named with it (8):
- SLC52A2 (solute carrier family 52 member 2): PMID 23123212, 19833845, 21275996, 24259679, 20079722
- TRPC3 (transient receptor potential cation channel subfamily C member 3): PMID 22926417, 20008516, 20621761, 19845832, 21864503, 20932261
- CDT1 (chromatin licensing and DNA replication factor 1): PMID 23123212, 23701205, 20229133, 21170698, 22924417, 22606944
- CYGB (cytoglobin): PMID 20408551, 24068654, 21170696, 21170698, 22606944, 23212742
- CASP3 (caspase 3): PMID 24452864, 24040280, 23099482, 21750864, 23568104, 21376709
- CYP2C8 (cytochrome P450 family 2 subfamily C member 8): PMID 21168483, 21168483, 21170698, 22606944, 22606944, 23212742
- TRPC6 (transient receptor potential cation channel subfamily C member 6): PMID 22926417, 20008516, 22226089, 21290337, 23814119, 23827314
- HLP (hyperkeratosis lenticularis perstans): PMID 24068654, 21168483, 19833845, 24040280, 24259679, 22606944
